Organism: Saccharomyces cerevisiae S288C
Source: Gene Ontology annotations
Aspect: molecular function
Evidence codes: IBA biological aspect of ancestor; IMP mutant phenotype

Genes annotated directly (1):
- SUP45 (translation termination factor eRF1): enables, IMP PMID:9182990; IBA

GO term: translation release factor activity, codon specific
A translation release factor that is specific for one or more particular termination codons; acts at the ribosomal A-site and require polypeptidyl-tRNA at the P-site.
Identifier: GO:0016149
Parent terms: is a translation release factor activity
